Transcription factor: ZNF202 (zinc finger protein 202)
Species: Homo sapiens
Database: ChEA3 tissue library, breast
Content: genes co-expressed with the factor in samples of this tissue

Co-expressed genes (300):
STT3A, MSANTD2, TWNK, NFRKB, RP11-177C12.1, ALKBH8, ZW10, NOC3L, ZSCAN12P1, SLC35F2, RP11-115N12.1, CEP72, AC021106.1, PUS3, CBL, PIGW, DCUN1D5, NDC1, NCAPD3, DDX21, CHORDC1, THAP12P1, POLR1F, TRMT13, GLMN,
DDX31, CCT8, CLP1, YAP1, SNX19, RP11-375N15.1, ZWILCH, PSME3, MSANTD4, LTV1, AASDHPPT, AC087762.1, HSPA8, ERLIN1, ATP13A3, RLIG1, EXOC5P1, UBE2NP1, ZBTB44, GTF2H4, FOXRED1, ZNF35, RP11-187C18.4, VPS26B, ATAD1,
FOXK2, RPS3P2, GHC-602D8.2, GAPDHS, CLDN25, C2orf69P1, OR52I2, CDPF1, RP11-125A15.3, SLC25A38P1, RP11-530A18.1, JRKL, ATP2A2, RP11-471G13.2, DNAJC25, RPL7P31, OR5T1, OSGEPL1, RP11-541M12.3, MAGEB6B, AJAP1, RIOX2, RP11-583F24.4, PPIAL4E, SFTPA3P,
KRT8P50, IGKV3OR2-5, RP13-77O11.8, SSX15P, RP1-232L24.5, BDH2P1, DNAJB11, RP11-165D20.1, KRTAP4-4, RP11-215C7.3, IGKV2-19, COX6CP11, MTND4P3, GS1-542M4.3, RP11-564H18.1, RP11-38O23.7, RP4-666O22.3, AC079112.1, OR6C74, GLB1L2, SIGLEC26P, OR4F28P, PIGQP1, UTP15, OR9I1,
OR5BB1P, FKTN, IGHV3-76, KRTAP5-3, TMPPE, UQCRHP4, IGKV2-38, VN1R67P, RP11-769N21.2, RP11-407A16.1, VN1R70P, TMX2, HNRNPFP1, CTD-2028E8.1, NPBWR1, COX6CP3, AC093106.4, AC068287.1, RP11-552J9.11, BP-2168N6.1, CDRT15P14, PPP4R1, CTB-179I1.3, MYBPC2, TAAR3P,
PHF7, KRTAP9-9, ZFP91, AC010975.2, ANKRD49, KRTAP9-4, TBC1D21, PPP3R2, OVOL2, ACTR5, RP11-178C3.7, CTD-2194F4.2, RP1-192P9.1, CTD-2319I12.9, PEX12P1, TAS2R16, RP11-206F17.2, RP11-18M17.1, RP1-154J13.2, NPIPB7, RP1-20N18.4, RP11-464I4.1, CHUK, RP11-305E17.4, DEFB118,
OR10R1P, RP11-571M6.15, RPS26P56, DLAT, OR4L1, PKMP4, AF213884.1, TFRC, ENPP7P12, KRT18P54, AC016894.1, AC000078.5, TCERG1, IGLVIV-53, CT47B1, RP11-498E11.2, RP11-6K23.1, SLC29A1, TAS2R9, SOX1, QTRT1, MROH2B, RP11-492O8.1, CUL5, KNOP1P3,
RPS3AP3, NOLC1, RP11-154P18.2, GART, RP4-614C10.5, RP11-10F11.4, OR1B1, NIPA2, APOBEC1, RCN1, ART2BP, RP11-527L4.9, MTND4P10, PPP1R10P1, KRT18P58, SSRP1, RP11-814M22.2, MSRB1P1, IPO7, RNF123, OR1Q1, RP11-255A11.4, CCNJ, WNT4, XCL2,
TRAV3, PPP2R2DP1, RP13-147D17.1, OR7L1P, FAM90A23, GARS1, PRR25, EI24, CAD, HADHAP1, GLDCP1, PA2G4P1, NMNAT1P5, OSBP, AFG2B, AC004006.2, PCOTH, SRPRA, PNPT1, SHLD3, SEC16B, RAC1P5, MTND5P8, SPAM1, SMIM13,
OR10G6, RIBC2, URAD, VN1R5, RP11-384B12.3, CTD-2522B17.8, RP11-552J9.1, CTD-2616J11.15, AC084219.2, CTA-963H5.5, PCGF6, TAS2R8, RP13-88F20.1, PRDX4P1, RP11-404K5.3, CH507-216K13.1, FAM47B, PRMT8, RP11-28O3.1, PVR, KRT16P4, IGKV2D-38, ALPI, KCND3, HYOU1,
LAPTM4BP1, RP11-369K17.2, DONSON, ZNF788P, TOP3BP1, OR1L3, CTC-512J12.7, TYW3, KRT125P, NKAPD1, RP5-967N21.2, OPN1MW2, IGHV3-33-2, ABHD17AP6, PAK1IP1, RP11-583F24.3, CDC25A, PIH1D2, HYLS1, RP11-747H12.1, SLC36A4, THUMPD2, SUZ12, NCBP2, EEF1DP6,
GRAMD4P4, URB2, LINC00265-2P, EIF3M, AC024937.6, OXSM, RP13-347D8.7, SLC9B1P1, APLP2, YAE1, ABCE1, RPL23AP80, SIRAL1, SHCBP1, RP11-409C19.2, ARHGAP25, OR1L1, OR2T7, PAQR3, CT47A11, NKAIN1P1, NAT10, HMGN1P28, DDX10, RP11-344N17.15
